anterograde synaptic vesicle transport
Homo sapiens, Harmonizome dataset GO Biological Process Annotations 2023

The directed movement of substances in synaptic membrane-bounded vesicles within the neuron, along the cytoskeleton, away from the neuronal cell body. (Gene Ontology, GO_0048490)

Link: http://amigo.geneontology.org/amigo/term/GO_0048490
Set type: biological process
Association: gene-biological process associations from curated gene annotations
Measurement: association by literature curation

Genes (16):
- AP3B2 (adaptor related protein complex 3 subunit beta 2)
- AP3D1 (adaptor related protein complex 3 subunit delta 1)
- AP3M1 (adaptor related protein complex 3 subunit mu 1)
- SNAPIN (SNAP associated protein)
- TRIM46 (tripartite motif containing 46)
- BLOC1S1 (biogenesis of lysosomal organelles complex 1 subunit 1)
- BLOC1S3 (biogenesis of lysosomal organelles complex 1 subunit 3)
- AP3S2 (adaptor related protein complex 3 subunit sigma 2)
- DTNBP1 (dystrobrevin binding protein 1)
- AP3S1 (adaptor related protein complex 3 subunit sigma 1)
- BLOC1S5 (biogenesis of lysosomal organelles complex 1 subunit 5)
- AP3M2 (adaptor related protein complex 3 subunit mu 2)
- BLOC1S2 (biogenesis of lysosomal organelles complex 1 subunit 2)
- BLOC1S4 (biogenesis of lysosomal organelles complex 1 subunit 4)
- BLOC1S6 (biogenesis of lysosomal organelles complex 1 subunit 6)
- AP3B1 (adaptor related protein complex 3 subunit beta 1)
